TG(22:1(13Z)/22:5(4Z,7Z,10Z,13Z,16Z)/18:3(9Z,12Z,15Z))
Homo sapiens, Harmonizome dataset HMDB Metabolites of Enzymes

Link: http://www.hmdb.ca/metabolites/HMDB51792
Set type: metabolite
Association: protein-metabolite associations by manual literature curation
Measurement: association by literature curation

Genes (34):
APOA1, APOA4, APOA5, APOB, APOC3, APOE, CD36, CEL, CES1, CETP, CPT1A, CPT1B, CPT2, DGAT1, DGAT2, LIPA, LIPC, LIPE, LIPF, LIPG, LPL, MGLL, MOGAT1, MOGAT2, MOGAT3,
MTTP, P4HB, PLB1, PNLIP, PNLIPRP1, PNLIPRP2, PNPLA3, PNPLA4, SLC27A1
